Organism: Drosophila melanogaster
Source: FlyBase phenotype annotations (phenotypic class, or the anatomical structure affected)

Genes whose perturbation gives this phenotype (1):
- ovo (ovo): ovo<PL107> PMID:12915226

Phenotype: arista central core
Central core of the arista from which long and small laterals extend. It is around 300 micrometers long and 10-20 micrometers in diameter.
Identifier: FBbt:00005914
Parent terms: is a multicellular structure; part of arista
